Spinal arteriovenous malformation
Homo sapiens, Human Phenotype Ontology gene annotations

Identifier: HP:0002390
Parent terms: is a Abnormal spinal cord morphology; is a Arteriovenous malformation

Genes with this phenotype in their diseases (3):
- ACVRL1 (activin A receptor like type 1): telangiectasia, hereditary hemorrhagic, type 2 (OMIM:600376)
- ENG (endoglin): telangiectasia, hereditary hemorrhagic, type 1 (OMIM:187300)
- RASA1 (RAS p21 protein activator 1): Parkes Weber syndrome (ORPHA:90307, occasional)
